# Fatty acid amide hydrolases (FAAH)

Organism: Drosophila melanogaster
Source: FlyBase gene groups

Members (5):
CG5112, CG7900, CG7910, CG5191, CG8839

Identifier: FBgg0001301
Parent terms: subgroup of Carbon-nitrogen hydrolases of linear amides (CNHLA)
